# syndromic X-linked intellectual disorder Lujan-Fryns-type

Organism: Homo sapiens
Source: Alliance of Genome Resources disease annotations
Evidence codes: IAGP association of genotype and phenotype

A syndromic X-linked intellectual disability that is characterized by a tall, marfanoid stature, distinct facial dysmorphism and behavioral problems and that has material basis in hemizygous mutation in the MED12 gene on chromosome Xq13. Opitz-Kaveggia syndrome is an allelic disorder with an overlapping phenotype.

Associated genes (1):
- MED12 (mediator complex subunit 12): implicated, IAGP PMID:17369503; IAGP

Identifier: DOID:0080985
Synonyms: Lujan-Fryns syndrome; Lujan syndrome; Marfanoid habitus, mild general hypotonia, hypernasal voice, normal testicular size, and distinct craniofacial anomalies; MRXSLF; syndromic X-linked intellectual developmental disorder, Lujan-Fryns type; X-Linked Intellectual Deficit with Marfanoid Habitus
Parent terms: is a syndromic X-linked intellectual disability; is a X-linked recessive disease; is a Marfan syndrome; is a Craniofacial Abnormalities
